Gene list: sperm absent WBPhenotype:0000290
Species: Caenorhabditis elegans
Database: WormEnrichr library RNAi Phenotypes WormBase 2018
Set type: genes associated with a phenotype

Genes (20):
bir-2 C52E4.12 C52E4.7 cki-1 cyl-1 fbf-1 fbf-2 fem-1 fem-2 fem-3 fog-1 gcy-33 pap-1 pno-1 rpn-10 set-22 smc-4 snf-10 ten-1 ufd-2
